Organism: Mus musculus
Source: MSigDB 2026.2.Mm, GO molecular function

Members (16):
Aadat Agxt Agxt2 Bcat1 Bcat2 Cisd1 Gfpt1 Gfpt2 Got1 Got1l1 Got2 Gpt Gpt2 Kyat1 Mgat4a Tat

Set: GOMF_AMINO_ACID_TRANSAMINASE_ACTIVITY
amino acid transaminase activity
Exact source: GO:0140385
